Organism: Homo sapiens
Source: Enrichr library BioPlex 2017
Set type: proteins that physically interact with the named protein or belong to its complex
Resource: http://bioplex.hms.harvard.edu/

Genes (15):
CARD9, FAM81B, C1orf87, LINC01587, PRKACB, PDE4DIP, C6orf141, LPXN, SSX2, PRKAR2B, PRPS1, FGL2, RALBP1, MLF1, IKBIP

Set: CDK5RAP2
